# PMC7160301-Data Sheet 1.xlsx-Sup Table 9-NRF1 Interaction Partners NRF1

Organism: Homo sapiens
Source: Enrichr library Rummagene transcription factors
Set type: gene sets mined from supplementary tables of open-access papers
Resource: https://rummagene.com/

Genes (60):
AGPAT1, ALKBH4, ARHGEF10, ATAD3A, ATAD3B, ATAD3C, ATM, BNIP3, CBR1, CEP120, CFAP418, CHTF8, CIZ1, CRK, CSNK2B, CTNNBIP1, CXXC1, CYTH1, CYTH2, DAZAP1, DERPC, DNAJC3, DNM3, ERCC2, GIT1,
GON4L, HBP1, HYLS1, KIF16B, KIF5B, KLHL35, MGAT1, MYCBP2, PFN1, PGAP1, PKD1, PSENEN, RABIF, RDM1, RNF130, SCAP, SDHA, SEH1L, SFMBT2, SIN3B, SLC44A2, STAG1, TAOK3, TCF25, TMEM52,
TMX4, TRIO, TSPAN14, UPF2, WDTC1, WIPI2, YY1AP1, ZC3H3, ZNF551, ZP3

Study: PMC7160301
